# BENIGN PROSTATIC HYPERPLASIA

Organism: Homo sapiens
Source: Enrichr library GWAS Catalog 2025
Set type: genes mapped to variants associated with a trait
Resource: https://www.ebi.ac.uk/gwas

Genes (9):
ELOVL6, DCC, SYN3, SPTLC3, UGCG, BTBD3, SORCS1, GCLC, UNC13A
